Bradyrhizobium tropiciagri: curated Gene Ontology annotations
Source: UniProt-GOA
Evidence codes: ISS sequence or structural similarity

plasma membrane (cellular component, GO:0005886)
- Ga0098714_109513 (Gasdermin bGSDM): located in, ISS
